platelet-type bleeding disorder 11
Homo sapiens, DISEASES (Jensen lab), knowledge channel; confidence from 1 to 5

A blood platelet disease characterized by autosomal recessive inheritance of mild to moderate bleeding and defective platelet activation and aggregation in response to collagen that has material basis in compound heterozygous mutation in the GP6 gene on chromosome 19q13.

Identifier: DOID:0111057
Synonyms: BDPLT11; GLYCOPROTEIN VI DEFICIENCY; GP6-related condition; GP VI deficiency
Parent terms: is a autosomal recessive disease; is a blood platelet disease; is a Inherited Blood Coagulation Disease; is a Hemorrhage

Genes annotated directly (1):
- GP6 (glycoprotein VI platelet): confidence 5, MedlinePlus
